microRNA set: AACCUGU
Species: Mus musculus
Database: miEAA, miRBase Seed family mature

microRNAs (2):
- mmu-miR-5107-3p
- mmu-miR-582-3p
